# PD233550

Organism: Homo sapiens
Source: Probes & Drugs

Targets (4):
- CYP1A2 (cytochrome P450 family 1 subfamily A member 2): biochemical pActivity 5.2
- CYP2C19 (cytochrome P450 family 2 subfamily C member 19): biochemical pActivity 4.5
- CYP3A4 (cytochrome P450 family 3 subfamily A member 4): biochemical pActivity 5.25
- MAPT (microtubule associated protein tau): biochemical pActivity 5.1
